Organism: Homo sapiens
Source: Harmonizome dataset Sanger Dependency Map Cancer Cell Line Proteomics
Set type: cell line
Association: gene-cell line associations by differential expression of genes across cell lines
Measurement: protein expression by mass spectrometry

Higher abundance (99):
ABT1, ADCY9, BCL10, BMS1, C20orf204, C2CD2, CEP57, COL3A1, CPNE3, DCAF13, DDX31, DDX51, DKC1, DNTTIP2, EML3, EXOC2, EXOSC5, EXOSC7, EXOSC9, FASTKD5, FBL, FBLL1, GAR1, GLRX, GNL3,
GRPEL1, GTPBP4, IGF2BP1, IMP4, ISCA1, JUN, KRR1, LOC105374608, LOC646626, LONP1, MARS2, ME2, MIR513A1, MRPS12, MTAP, MTMR6, MYBBP1A, NAT10, NCBP1, NHP2, NIFK, NIP7, NMNAT3, NOC3L, NOC4L,
NOL10, NOL8, NOP14, NOP2, NOP56, NOP58, NSA2, NTMT1, OPLAH, OSBPL8, PDE12, PLD2, PMPCA, PMPCB, PNO1, POLR3F, POP1, PTGES2, RBM15, RBM28, RCL1, REXO4, RPL22L1, RPS19BP1, RRP1,
RRP12, RRP1B, RSL1D1, S100A2, SIDT1, SLX9, SNAPC4, SRFBP1, STEAP4, SUPV3L1, SURF6, TBL3, TCF25, THNSL1, TIMP1, TOP1, UPP1, UTP14A, UTP18, UTP3, WDR36, WDR43, WDR46, XXYLT1

Lower abundance (99):
RAB1C, ADD1, NKIRAS2, ZNF629, CENPU, GCHFR, SMARCC1, SUPT4H1, MAN1A2, TUB, DPCD, PRADC1, CDCA3, UXT, FADD, ZNF346, RMND5A, DNAJB11, STK38, NFATC1, MGST3, ZMYM3, SCFD1, PPP4C, P3H2,
IFT122, IQCB1, MSTO1, FKBP9, PALD1, NBEAL1, SCAF1, KEAP1, RBBP5, PIEZO1, OARD1, DIAPH2, IER3IP1, PLS3, IPO7, CCDC88A, JPH1, TBC1D5, RAB3D, SLC25A29, POU2F1, LMAN1, WAS, TTC27, MED21,
ALMS1, BRD8, RAD50, SPNS1, ARMC8, IGF1R, ASTN1, ADPRH, HDHD2, TES, SNX17, AHDC1, MCDR3, HINT2, IPO9, AP3B1, IL13RA2, IFT20, MYO18A, REEP6, LOC101926989, MBD3, NCAPH2, ABR, MYO7A,
INO80B, CEP55, CEP131, IRF2BP1, H2AC3P, TMTC3, DPP10, GDF15, TRIM23, NES, RNGTT, RBM27, CEP350, NFYB, ANAPC1, SMARCD1, CAMSAP3, TYSND1, ACTR10, MIER1, CLPTM1L, SPDL1, FUCA1, IRF2BP2

Gene set: RKO
Link: https://cellmodelpassports.sanger.ac.uk/passports/SIDM01090
